Organism: Homo sapiens
Source: Enrichr library Rummagene signatures
Set type: gene sets mined from supplementary tables of open-access papers
Resource: https://rummagene.com/

Labelled down (246):
ACOX2, ACTB, ACTG1, ADAM9, ADAMTS1, ADAMTSL1, AHNAK, AK5, AKAP12, AKR1B1, AKR1C1, AKR1C2, AKR1C3, AKR1C4, ALDH7A1, ALPK2, ANGPT1, ANKRD13A, ANKRD29, ANTXR2, ASAP1, ATF3, ATP6V0E2, B2M, BDKRB1,
BDNF, BGLAP, BNC2, C1R, CACNB3, CALD1, CAMK2N1, CASP4, CASP5, CAVIN1, CBR3, CCDC9B, CCND1, CD248, CDH11, CDH2, CFH, CFI, CHI3L1, CITED2, CLDN11, CLMP, CMKLR2, CNKSR3, CNTNAP1,
COL14A1, COLEC12, COPRS, CPA4, CPEB1, CRIM1, CTNNAL1, CTSB, CTSK, CTSL, CTSV, CTXN1, CUL4B, CYP1B1, DOCK11, DOP1B, DPYSL2, DRAM1, DUSP6, EBF3, ECI2, ECM1, EFEMP1, EFNB2, EGR1,
EGR2, ESYT1, EVA1A, EXT1, FAR2, FBLN1, FBLN5, FBN2, FEZ1, FHL2, FHOD3, FLNC, FLOT2, FNBP1, FOSB, FOXQ1, FST, G6PD, GAS1, GAS6, GBP1, GBP2, GBP3, GLIPR1, GNG11,
GNG12, GPNMB, GPR162, GPX1, GPX4, GYPC, HEG1, HEPH, HSD17B11, HSPA8, IFFO1, IFIT1, IFIT1B, IGFBP4, IGFBP6, IL17D, ISG15, ITGB5, ITGBL1, ITPRIP, JUN, KAT2B, KCNK2, KIAA1217, KITLG,
KLF6, KLF9, KRT19, KRTAP1-1, KRTAP1-3, KRTAP1-4, KRTAP1-5, LAMA3, LAMA4, LAMB1, LAMP2, LARP6, LDB2, LDLR, LGALS1, LMNA, LOXL1, LPXN, LRRC20, LRRN3, LXN, LYPD1, MAP1B, MAPKAPK3, MARCKS,
MAT2A, MCL1, MDK, MEGF6, MFAP5, MME, MT1X, MT2A, MXRA8, MYH10, MYH9, MYL9, MYLK, MYOF, NABP1, NETO2, NEXN, NHS, NQO1, NR2F2, NR4A2, NRP1, NTNG1, PCDH18, PDE5A,
PDE7B, PEA15, PFN1, PITX1, PLAAT3, PLAT, PLCB1, PLEKHG4, POLR2L, PPP2R2B, PRUNE2, PSMB8, PSME1, PYCARD, QPCT, RAB7B, RBPJ, RDH5, RFTN1, RGS4, RRAGC, SCARA3, SDCBP, SELENOP, SEMA5A,
SFRP4, SGK1, SHISAL1, SLC1A3, SLC2A6, SLIT2, SMAGP, SMS, SNTB1, SOX11, SPOCD1, SPRY1, SRGN, STAMBPL1, STK17B, STRADB, SUGCT, SVEP1, SYNC, SYT11, TAF9B, TAGLN, TAGLN2, TENM4, TFRC,
THBS1, TKT, TMEM119, TMEM200A, TMSB15A, TMSB4X, TNC, TNFRSF19, TOX2, TPM4, TRIOBP, TUBA1A, UBASH3B, UCHL1, VAMP5, VCAM1, VCL, VEGFC, WNT5A, ZFP36, ZYX

Gene list: PMC7566571-supp 075176.120 Supplemental Tables.xlsx-Supplemental Table S9-Down In MSC Chond 1
Study: PMC7566571
